Organism: Homo sapiens
Source: Harmonizome dataset Pathway Commons Protein-Protein Interactions
Set type: interacting protein
Association: protein-protein associations from low-throughput or high-throughput protein-protein interaction data
Measurement: association by data aggregation

Genes (334):
ABL1, ACTR1A, ALYREF, ANAPC10, ANXA2, AP3B1, ARCN1, ARL1, ARL8B, ASF1A, ASH2L, BACH1, BANF1, BCAS2, BCL7C, BET1, C19orf53, C1orf35, CAD, CAMSAP3, CCDC59, CDC23, CDC42, CDK2, CELF2,
CENPV, CEP55, CFL1, CGGBP1, CHAF1A, CIRBP, CLASP1, CNBP, CNOT12, COA5, COL1A1, COX5B, CPSF6, CRCP, CSE1L, CTCF, CTPS1, CUL2, DAZAP1, DDB1, DDB2, DDX1, DDX18, DDX5, DES,
DNAJA2, DNAJC9, DUS3L, DYNLL2, EIF4H, ELF1, EP300, ESS2, EWSR1, EXOSC1, EXOSC2, EXOSC4, EXOSC5, EXOSC6, FBL, FIP1L1, FIS1, FLYWCH1, FUS, G3BP1, G3BP2, GATAD2A, GCN1, GFAP, GIPC1,
GLUD1, GNL3L, GSTP1, GTF2I, GTSE1, H1-0, H1-10, H1-2, H1-3, H1-4, H1-5, H2BC1, H4C6, HEY1, HIKESHI, HMGB1, HMGB2, HMGB3, HMMR, HNRNPA0, HNRNPA1, HNRNPA2B1, HNRNPA3, HNRNPAB, HNRNPD,
HNRNPM, HNRNPU, HOXA9, HOXB9, HOXC8, HOXC9, HP1BP3, HSP90AA1, HSPA8, HSPA9, IER3IP1, IGF2BP1, IGF2BP3, IPO5, LDHB, LENG1, LIG3, LIN28B, LSM14A, LSM2, LYZ, MACF1, MAP4, MAP7D2, MARCKS,
MARK2, MAZ, MED30, MED8, METTL17, MGMT, MKI67, MPG, MRPS2, MRPS23, MRPS9, MSANTD4, MSH2, MSH3, MSH6, MSX1, MYH10, MYL12A, MYL6, MZT2B, NACA, NCOR1, NEFM, NOP9, NUCLEOLIN,
NUP155, NUP50, NXF1, PABPN1, PARP1, PARP2, PCBP1, PDCD6, PDCD7, PEG10, PES1, PLS3, PNKP, POLB, POLG, POLG2, POLR1C, POLR1D, POLR2A, POLR2E, POLR2H, POLR3A, POLR3B, POLR3C, POLR3D,
POLR3E, POLR3F, POLR3H, POLRMT, PPIL1, PRC1, PRKDC, PRMT1, PRPF19, PRPF31, PTBP3, RAB10, RAB1A, RAB23, RAB8B, RABAC1, RAC3, RAE1, RAN, RBFOX2, RBM14, RBM3, RBM39, RBM4, RBMX,
RCBTB1, RECQL, RER1, RFC1, RFC2, RFC3, RFC4, RFC5, RNASEH1, RNMT, RNPC3, RPA1, RPA2, RPA3, RPL11, RPL17, RPL19, RPL22, RPL23, RPL23A, RPL24, RPL26, RPL26L1, RPL27A, RPL30,
RPL31, RPL35, RPL35A, RPL38, RPL8, RPRD1A, RPS10, RPS11, RPS14, RPS15A, RPS19BP1, RPS23, RPS24, RPS25, RPS26, RPS27, RPS28, RPS29, RPS3, RPS4X, RPS4Y1, RPS6, RPS7, RPS8, RPS9,
RTCB, RTRAF, SACK1D, SEC16A, SEC24B, SEPTIN9, SERPINE1, SF3B5, SFPQ, SIN3A, SIN3B, SKA3, SMARCA5, SMARCAL1, SMARCB1, SNAP29, SNRNP35, SNRPA, SNRPE, SNX3, SPATS2L, SRI, SRP14, SRP19, SRP9,
SRSF2, SRSF3, SRSF5, SRSF6, SRSF7, SSB, SSBP1, SSRP1, SUB1, SUMO1, TAF15, TARDBP, TERF2, TF, TFAM, TFCP2, THOC2, THRAP3, TIA1, TIMM44, TMED10, TMEM214, TMPO, TNPO1, TNPO2,
TNRC6C, TOP1, TOPBP1, TP53, TRIM33, TRIP11, TSLIG3B, TUBA1A, TUBA1C, TUBB, TXN, UBC, UHRF1, UPF1, UPF2, USP10, VAT1, WASF2, WDR41, WDR48, XPO1, XPO5, XRCC1, XRCC5, XRCC6,
XRN2, YBX1, YBX3, YIPF1, YKT6, ZC2HC1A, ZMAT5, ZNF768, ZNF787

Gene list: KLF16
Kruppel-like factor 16.  (NCBI Entrez Gene Database, 83855)
Link: http://www.ncbi.nlm.nih.gov/gene/83855
